Epithelial cell, Breast, PyMT tumor
Mus musculus, CellMarker 2.0

Cell Ontology: CL:0000066
Papers: Single-cell transcriptomics reveals involution mimicry during the specification of the basal breast cancer subtype. Cell reports 2021 (PMID 33852842)
Tissue: Breast
Condition: PyMT tumor

Marker genes (10):
- Chi3l1 (chitinase 3 like 1): experiment (PMID 33852842)
- EGFP: experiment (PMID 33852842)
- Epcam (epithelial cell adhesion molecule): experiment (PMID 33852842)
- Fxyd3 (FXYD domain-containing ion transport regulator 3): experiment (PMID 33852842)
- Krt18 (keratin 18): experiment (PMID 33852842)
- Krt8 (keratin 8): experiment (PMID 33852842)
- Lcn2 (lipocalin 2): experiment (PMID 33852842)
- Plet1 (placenta expressed transcript 1): experiment (PMID 33852842)
- PyMT: experiment (PMID 33852842)
- Trps1 (transcriptional repressor GATA binding 1): experiment (PMID 33852842)
